GO term: modification of postsynaptic structure
Species: Macaca mulatta
Database: Gene Ontology annotations
Description: Any process that modifies the structure of a postsynapse.
Identifier: GO:0099010
Parent terms: is a modification of synaptic structure
Child terms with annotated genes: modification of postsynaptic actin cytoskeleton (7)
Aspect: biological process
Evidence codes: IEA electronic annotation

Genes annotated directly: involved in, IEA (5):
ARHGAP44, DLGAP3, DLGAP4, FILIP1, RAP1B

Further genes annotated to more specific terms (7):
CAP1, CTTN, DIXDC1, PFN1, SPTB, WASF1, WASF3
